TG(18:0/18:0/20:4(5Z,8Z,11Z,14Z))[iso3]
Homo sapiens, Harmonizome dataset HMDB Metabolites of Enzymes

Link: http://www.hmdb.ca/metabolites/HMDB05398
Set type: metabolite
Association: protein-metabolite associations by manual literature curation
Measurement: association by literature curation

Genes (30):
- PNLIPRP3 (pancreatic lipase related protein 3)
- CPT1B (carnitine palmitoyltransferase 1B)
- PLIN4 (perilipin 4)
- P4HB (prolyl 4-hydroxylase subunit beta)
- PNPLA4 (patatin like domain 4, phospholipase and triacylglycerol lipase)
- MGLL (monoglyceride lipase)
- LPL (lipoprotein lipase)
- LIPA (lipase A, lysosomal acid type)
- CEL (carboxyl ester lipase)
- PNLIPRP2 (pancreatic lipase related protein 2 (gene/pseudogene))
- MTTP (microsomal triglyceride transfer protein)
- DGAT1 (diacylglycerol O-acyltransferase 1)
- MOGAT3 (monoacylglycerol O-acyltransferase 3)
- LIPC (lipase C, hepatic type)
- PNPLA2 (patatin like domain 2, triacylglycerol lipase)
- APOC2 (apolipoprotein C2)
- PLB1 (phospholipase B1)
- CES1 (carboxylesterase 1)
- PNPLA3 (patatin like domain 3, 1-acylglycerol-3-phosphate O-acyltransferase)
- DGAT2 (diacylglycerol O-acyltransferase 2)
- PNLIP (pancreatic lipase)
- MOGAT2 (monoacylglycerol O-acyltransferase 2)
- LIPE (lipase E, hormone sensitive type)
- CPT1A (carnitine palmitoyltransferase 1A)
- CPT2 (carnitine palmitoyltransferase 2)
- MOGAT1 (monoacylglycerol O-acyltransferase 1)
- LIPG (lipase G, endothelial type)
- PNLIPRP1 (pancreatic lipase related protein 1)
- GPAT3 (glycerol-3-phosphate acyltransferase 3)
- LIPF (lipase F, gastric type)
